lymph node development
Bos taurus, Gene Ontology annotations

The process whose specific outcome is the progression of lymph nodes over time, from their formation to the mature structure. A lymph node is a round, oval, or bean shaped structure localized in clusters along the lymphatic vessels, with a distinct internal structure including specialized vasculature and B- and T-zones for the activation of lymphocytes.

Identifier: GO:0048535
Parent terms: is a hematopoietic or lymphoid organ development
Aspect: biological process
Evidence codes: IEA electronic annotation; ISS sequence or structural similarity

Genes annotated directly (5):
- CXCR5 (C-X-C motif chemokine receptor 5): involved in, IEA
- FADD (Fas associated via death domain): involved in, ISS; IEA
- RIPK3 (receptor interacting serine/threonine kinase 3): involved in, IEA
- TGFB1 (transforming growth factor beta 1): involved in, ISS
- TRAF3IP2 (TRAF3 interacting protein 2): involved in, IEA
